# Glutathione Disulfide

Organism: Homo sapiens
Source: Harmonizome dataset CTD Gene-Chemical Interactions
Set type: chemical
Association: gene-chemical associations by manual literature curation
Measurement: association by literature curation

A glutathione derivative that has formula C20H32N6O12S2. (Chemical Entities of Biological Interest Ontology, CHEBI_17858)

Genes (16):
NGF, ALOX12, RELA, GLRX, SOD2, FAS, HIF1A, CFTR, TP53, AGT, ABCC2, SULT1A1, GSR, ABCC1, CDKN1A, NFKB1

Link: http://ctdbase.org/detail.go?type=chem&acc=D019803
